Set: pcsk1
Species: Homo sapiens
Database: Harmonizome dataset GeneRIF Biological Term Annotations
Description: proprotein convertase subtilisin/kexin type 1. This gene encodes a member of the subtilisin-like proprotein convertase family, which includes proteases that process protein and peptide precursors trafficking through regulated or constitutive branches of the secretory pathway. The encoded protein undergoes an initial autocatalytic processing event in the ER to generate a heterodimer which exits the ER and sorts to subcellular compartments where a second autocatalytic even takes place and the catalytic activity is acquired. The protease is packaged into and activated in dense core secretory granules and expressed in the neuroendocrine system and brain. This gene encodes one of the seven basic amino acid-specific members which cleave their substrates at single or paired basic residues. It functions in the proteolytic activation of polypeptide hormones and neuropeptides precursors. Mutations in this gene have been associated with susceptibility to obesity and proprotein convertase 1/3 deficiency. Alternatively spliced transcript variants encoding multiple isoforms have been observed for this gene [provided by RefSeq, Jan 2014] (NCBI Entrez Gene Database, 5122)
Set type: biological term
Association: gene-biological term associations from literature-supported statements describing functions of genes
Measurement: association by literature curation

Genes (9):
EGFR, KCTD15, LYN, PAX4, PAX6, PCSK1, PRRC2A, SEC16B, SH2B1
